Organism: Caenorhabditis elegans
Source: Alliance of Genome Resources disease annotations
Evidence codes: IEA electronic annotation

Associated genes (1):
- hmp-2 (Armadillo/beta-catenin-like repeat protein;Beta-catenin-like protein hmp-2): implicated via orthology, IEA based on CTNNB1 (Hsa)

Disease: pilomatrixoma
A tumor composed of cells resembling those of the hair matrix, which undergo 'mummification' and may calcify. It is a relatively uncommon tumor, which may occur at any age from infancy. The majority of patients are under 20, and females are affected more than males. The lesion is usually a solitary deep dermal or subcutaneous tumor 3-30 mm in diameter, situated in the head, neck, or upper extremity. (From Rook et al., Textbook of Dermatology, 4th ed, p2401)
Identifier: DOID:5374
Synonyms: benign pilomatricoma; benign pilomatrixoma; Calcifying Epithelioma of Malherbe; Epithelioma Calcificans Of Malherbe; Malherbe calcifying epithelioma; pilomatricoma
Parent terms: is a hair follicle neoplasm; is a Basal Cell Neoplasms
